Organism: Macaca mulatta
Source: Gene Ontology annotations
Aspect: cellular component
Evidence codes: IBA biological aspect of ancestor; IEA electronic annotation

Genes annotated directly (2):
- NXF1: colocalizes with, IEA
- THOC6 (THO complex subunit 6): part of, IEA; IBA

Genes annotated directly: part of, IEA (7):
THOC7, CHTOP, DDX39B, THOC1, THOC5, THOC2, THOC3

GO term: transcription export complex
The transcription export (TREX) complex couples transcription elongation by RNA polymerase II to mRNA export. The complex associates with the polymerase and travels with it along the length of the transcribed gene. TREX is composed of the THO transcription elongation complex as well as other proteins that couple THO to mRNA export proteins. The TREX complex is known to be found in a wide range of eukaryotes, including S. cerevisiae and metazoans.
Identifier: GO:0000346
Synonyms: TREX complex
Parent terms: is a nuclear protein-containing complex
Child terms with annotated genes: THO complex part of transcription export complex (6)
